PMC12079334-ADVS-12-2501734-s002.pdf-192-ENSG00000197808_ZNF461
Homo sapiens, Harmonizome dataset Rummagene Transcription Factor Associations 2026

Study: PMC12079334
Set type: transcription factor
Association: gene-transcription factor associations from automated text-mining of biomedical literature
Measurement: association by text-mining

Genes (57):
ACP7 ACTN4 C19orf33 CAPN12 CATSPERG DLL3 DPF1 DYRK1B ECH1 EID2 EID2B EIF3K FBL FBXO17 FBXO27 HNRNPL KCNK6 LRFN1 MED29 MRPS12 NFKBIB PAF1 PAK4 PLEKHG2 PSMD8
RPS16 SAMD4B SARS2 SIPA1L3 SIRT2 SPINT2 SPRED3 SUPT5H TIMM50 TSLIG3C YIF1B ZFP30 ZFP36 ZNF345 ZNF383 ZNF420 ZNF527 ZNF540 ZNF567 ZNF568 ZNF569 ZNF570 ZNF571 ZNF573 ZNF585A
ZNF585B ZNF607 ZNF790 ZNF793 ZNF829 ZNF850 ZNF875
